Organism: Homo sapiens
Source: Alliance of Genome Resources disease annotations
Evidence codes: IAGP association of genotype and phenotype

Associated genes (1):
- RELB (RELB proto-oncogene, NF-kB subunit): implicated, IAGP

Disease: immunodeficiency 53
A combined T cell and B cell immunodeficiency characterized by recurrent upper and lower respiratory infections, increase in the CD4+ T cell to CD8+ T cell ratio, impaired T-cell proliferative responses to multiple antigens, and impaired ability to produce specific immunoglobulins that has material basis in homozygous or compound heterozygous mutation in the RELB gene on chromosome 19q13.32.
Identifier: DOID:0111992
Synonyms: IMD53
Parent terms: is a autosomal recessive disease; is a combined T cell and B cell immunodeficiency
